Organism: Mus musculus
Source: miEAA, GO Annotations mature

microRNAs (1):
- mmu-miR-29b-3p

microRNA set: negative regulation of collagen fibril organization (GO:1904027)
